# ADP binding (GO:0043531)

Organism: Mus musculus
Source: miEAA, GO Annotations indirect mature

microRNAs (54):
mmu-miR-24-3p, mmu-miR-466e-3p, mmu-miR-1971, mmu-miR-362-5p, mmu-miR-320-3p, mmu-miR-1192, mmu-miR-7013-3p, mmu-miR-3572-3p, mmu-miR-568, mmu-miR-1981-5p, mmu-miR-362-3p, mmu-miR-495-3p, mmu-miR-141-3p, mmu-miR-467c-3p, mmu-miR-200a-3p, mmu-miR-704, mmu-miR-541-5p, mmu-miR-425-5p, mmu-miR-466q, mmu-miR-467e-3p, mmu-miR-466a-3p, mmu-miR-669c-3p, mmu-miR-329-3p, mmu-miR-324-3p, mmu-miR-674-5p,
mmu-miR-297c-3p, mmu-miR-467g, mmu-miR-30e-5p, mmu-miR-758-3p, mmu-miR-301b-3p, mmu-miR-9-5p, mmu-miR-7a-5p, mmu-miR-297b-3p, mmu-miR-142a-5p, mmu-miR-3473d, mmu-miR-466d-3p, mmu-miR-467f, mmu-miR-466f-3p, mmu-miR-223-3p, mmu-miR-467b-3p, mmu-miR-33-5p, mmu-miR-3473c, mmu-miR-124-3p, mmu-miR-466n-3p, mmu-miR-122-5p, mmu-miR-466i-3p, mmu-miR-668-3p, mmu-miR-467d-3p, mmu-miR-34b-5p, mmu-let-7b-5p,
mmu-miR-19b-3p, mmu-miR-7217-5p, mmu-miR-340-5p, mmu-miR-15a-5p
